mmu-miR-467f
Mus musculus, Enrichr library miRTarBase 2017

Set type: experimentally supported targets of a microRNA
Resource: http://mirtarbase.mbc.nctu.edu.tw/

Genes (265):
Spg7 Abca6 Fech Pter Kcnj12 Sec62 Zfp516 Nfatc4 Or10g3 Dnm3 Ptpn2 Loxl3 Srek1 Klhl5 Ido2 Med20 Mtfr2 Rabgap1 Ndufc1 Agrn Nodal Slamf7 Fbxl17 Fzd3 Trpc6
Ddit4l S100pbp Zfyve26 Tmem196 Smad2 Nup93 Plet1 Csrnp3 Gfod1 Golt1a Slc28a3 C11ORF96 Mcph1 Mmp11 Azi2 Gse1 Prrg3 Hivep3 Xiap Tet2 Mdga1 Kcng3 Prkcb Arid2 Akap5
Gabarapl2 Zfand2a Ints8 Dennd4a Pck1 Wdr12 Chst15 Adat1 Tbc1d24 Trim5 B3gnt2 Trim44 Rtp1 Hif1an Ubn2 Zbtb6 Pbx1 Pgm2l1 Pias1 Arhgef33 Nav2 Drp2 Atf3 Vwa5a Myt1l
Trim36 Slc8a2 Nploc4 Crebrf Rapgefl1 Npr3 Nudt18 Nck2 Fam169a Rufy2 Cxcl5 Acsf3 Ccdc82 Cst3 Plag1 Rasal2 TPTE2 Itpk1 Adam9 Ereg Rbbp8nl Tnrc6b Synrg Ehhadh Ogdh
Clic5 Pde1a Zbtb7b Gtf2h2 Grb2 Klhl13 Crem Atf1 Rnf130 Entrep2 Brf1 Tcf12 Pik3ca Klf8 Cdk19 Paxbp1 Nfe2l1 Zbtb16 Adig Aldh1l1 Alkbh1 Eif4e Ift56 Serpinb10 Rsf1
Dennd4b Cnr1 Mkx ZNF669 Prkcd Wbp1l Armc8 Ptprk Ell2 C8ORF48 Cenpl Clec1a Trmt61a Chrna7 Pcdh15 Arhgef11 Dcaf17 Mapk1 Akap10 Mrc2 Npbwr1 Spock2 Arid4b Slc7a13 H1f3
Ppm1k Rab3gap2 Pdf Gsk3b Tmem161b Myo7a Uggt2 Alkbh5 Gja5 SERPINA1 Pirb Kcnc2 Zfp326 Pappa Fndc1 Ythdc2 Mllt3 Fezf2 Fkbp6 Eif2s1 Trim62 Bltp3b Gpr85 Gabpb1 C16ORF52
Mtpn Rai1 Gnb4 Wdr26 Enah Fhip2b Zfhx3 Zbtb34 Kcnb1 Rpf2 Mcam Pcsk5 Wtap Lonrf1 Nbeal1 Slc11a2 Tlr6 mt-Tp Sycp2 Vps26a Nfatc2 Erlec1 St6galnac5 Spry1 Inka2
Adamts9 Evi2b Stard8 Btnl9 Plcl1 Zfp518b Hecw1 Slc7a2 Psma4 Ehf Atg10 Usp29 Nyap2 Rad51c Memo1 Cdc14a Uggt1 Appl1 Chic1 Arsi Pfas Ntrk3 Pnrc2 Xylt1 Srfbp1
ZNF648 ZNF169 Mavs Prpf38b Vangl2 Igsf9 Tent5a Xkr9 Zfand5 ZNF839 Atm Pou3f3 Msr1 Tmem151b Dmtn Ints6 Foxf2 Plekhg3 Bcas1 Cd200r1 Trim25 Bace1 Zbtb39 Casz1 Rmi2
Igsf3 Foxq1 Tfcp2l1 Tbx22 Wbp4 St3gal5 Asb13 Opcml Id2 Parg Col22a1 Lrrc4c Pitpnb UGT2B7 Tmem220
